Organism: Homo sapiens
Source: Harmonizome
Statements describing functions of genes distilled from biomedical publications

CPD, GGNBP2, RNASET2 (tissuescells)
DKK1, IDO1 (cordderivedmesenchymal)
CENPA, FOXA2, G6PC2, INSM1, MAFA (isletspecific)
FGF23, ITIH3, MMP12, MMP3, SLC13A2 (formers)
MYH9, TIA1 (granuleassociated)
EGFR, PKM, PRKCE (egfrpkcepsilonnfkappab)
KTN1, MYO5A, MYO6 (handoverhand)
ARF6, STX11 (granulemediated)
ADM, DICER1, FOXL2, NR5A1, PTGDS, SOX9 (cordstromal)
HNF1A, SGSM3, SI (cellsresults)
CXCL12, VEGFA (factor1alphacxcl12)
MVP, PTEN (handlike)
FUT3, FUT6, GALNT14, GALNT4, MUC13 (galnt14)
BMAL1, HTR2A, NPAS2, SLC6A4 (seasonality)
ZIC1, ZIC2, ZIC5 (zic5)
CTSL, PRF1 (granulebound)
CCNL1, CCNL2, CDK11A, CDK11B, CHEK2 (cdk11p110)
CXCL8, MAPK1, MAPK3 (cadmiuminduced)
EWSR1, SMARCA5 (sarcomapnet)
ACTA2, CSF1, TGFB1 (arthritisinduced)
GHRHR, UPB1 (ivs81ga)
IL6, S100A8, S100A9 (tumorinfiltrated)
GABRR1, MSMB, ZACN (ionchannel)
HSPE1, ME3, TOP2A (subunitsubunit)
MAP1A, MAP1B (chainmap1a)
BRCA1, CYP2D6, MTA1 (cancercausing)
APP, IGF2R (bindinginternalization)
MMP2, TIMP2, TIMP3 (tipm2)
COMT, CYP17A1, ESR1 (ivs1397)
APP, CYP1A1 (membranemediated)

Collection: GeneRIF Biological Term Annotations
